microRNA set: synaptic vesicle recycling via endosome (GO:0036466)
Species: Rattus norvegicus
Database: miEAA, GO Annotations indirect mature

microRNAs (1):
- rno-miR-98-5p
